Organism: Candida tropicalis MYA-3404
Source: Gene Ontology annotations
Aspect: biological process
Evidence codes: IEA electronic annotation

Genes annotated directly: acts upstream of or within, IEA (6):
ARC15 ARC18 ARC35 ARC40 ARP3 PFY1

GO term: regulation of actin filament polymerization
Any process that modulates the frequency, rate or extent of the assembly of actin filaments by the addition of actin monomers to a filament.
Identifier: GO:0030833
Synonyms: regulation of actin polymerization
Parent terms: is a regulation of actin polymerization or depolymerization; is a regulation of protein polymerization
Regulates: regulates actin filament polymerization
